decreased thyroxine level
Mus musculus (genes given as human orthologs), Harmonizome dataset MPO Gene-Phenotype Associations

less than the normal concentration of the major hormone derived from the thyroid gland; it normally affects cellular metabolism (Mammalian Phenotype Ontology, MP_0005471)

Link: http://www.informatics.jax.org/searches/Phat.cgi?id=MP:0005471
Set type: phenotype
Association: gene-phenotype associations from phenotyping studies of knockout mice
Measurement: association by various assays depending on phenotype

Genes (40):
PDYN HPN PRLR TTR CYBA SIRT1 SLC16A2 NCOR1 THRB OAT DUOX2 UCP1 CAND2 SMPD3 GGT1 AKT1 TRHR CRYM SLCO1C1 PAX8 CTSV WDR37 GHR ITPRID2 MCHR1
TPST2 POMC LEPROT MED1 VGF LHX3 DIO3 TSHR TG B4GALT1 THRA RUNX2 TRH GCNT4 KLC2
